# POLR2A

Organism: Homo sapiens
Source: Enrichr library BioPlex 2017
Set type: proteins that physically interact with the named protein or belong to its complex
Resource: http://bioplex.hms.harvard.edu/

Genes (21):
- ASB6 (ankyrin repeat and SOCS box containing 6)
- MED19 (mediator complex subunit 19)
- WWP2 (WW domain containing E3 ubiquitin protein ligase 2)
- MED21 (mediator complex subunit 21)
- MED1 (mediator complex subunit 1)
- SAMTOR (S-adenosylmethionine sensor upstream of mTORC1)
- GPN3 (GPN-loop GTPase 3)
- RPRD1B (regulation of nuclear pre-mRNA domain containing 1B)
- POLR2D (RNA polymerase II subunit D)
- POLR2E (RNA polymerase II, I and III subunit E)
- COLQ (collagen like tail subunit of asymmetric acetylcholinesterase)
- CPNE2 (copine 2)
- GPR156 (G protein-coupled receptor 156)
- LMO2 (LIM domain only 2)
- POLR2G (RNA polymerase II subunit G)
- PIH1D1 (PIH1 domain containing 1)
- SYDE1 (synapse defective Rho GTPase activating protein 1)
- UXT (ubiquitously expressed prefoldin like chaperone)
- MED18 (mediator complex subunit 18)
- NFKBIA (NFKB inhibitor alpha)
- POLR2M (RNA polymerase II subunit M)
